Compound: AG 1478
Species: Homo sapiens
Database: DSigDB
Evidence: kinase inhibitor profiling, RBC panel

Targets (1):
- EGFR (epidermal growth factor receptor): 0.72% of control activity at 0.5uM
